# ARHGEF12

Organism: Homo sapiens
Source: Harmonizome dataset NURSA Protein-Protein Interactions
Set type: interacting protein
Association: protein-protein associations by co-occurrence of proteins in complexes recovered using IP-MS
Measurement: protein complex by immuno-precipitation followed by mass spectrometry

Rho guanine nucleotide exchange factor (GEF) 12. Rho GTPases play a fundamental role in numerous cellular processes that are initiated by extracellular stimuli working through G protein-coupled receptors. The encoded protein may form a complex with G proteins and stimulate Rho-dependent signals. This protein has been observed to form a myeloid/lymphoid fusion partner in acute myeloid leukemia. Three transcript variants encoding different isoforms have been found for this gene. [provided by RefSeq, Jul 2014] (NCBI Entrez Gene Database, 23365)

Genes (6):
- ACTB (actin beta)
- NAGK (N-acetylglucosamine kinase)
- AKAP13 (A-kinase anchoring protein 13)
- PIGA (phosphatidylinositol glycan anchor biosynthesis class A)
- TAOK1 (TAO kinase 1)
- FLAD1 (flavin adenine dinucleotide synthetase 1)

Link: http://www.ncbi.nlm.nih.gov/gene/23365
